# aml1

Organism: Homo sapiens
Source: Harmonizome dataset GeneRIF Biological Term Annotations
Set type: biological term
Association: gene-biological term associations from literature-supported statements describing functions of genes
Measurement: association by literature curation

Genes (29):
BLK, BPI, CD160, CDKN2A, CSF1, CTBP1, ELF2, ETV6, FLT3, FOXP3, GRAP2, H3-4, IL19, KAT2B, KMT2A, LITAF, LTB4R, MPL, NFE2, NFKB1, NUCB2, PML, RASGRP4, RUNX1, RUNX1T1,
SP3, SPI1, TCF12, ZFPM2
